GWAS Catalog 2025
Organism: Homo sapiens
Source: Enrichr
Each entry lists genes mapped to variants associated with a trait.

MPP7, TMEM158, SOX21, CDCP1, GPR180 (ACHILLES TENDON INJURY)
RPL13, TSPAN10, IRF4, SPG7, SLC45A2, FANCA, MC1R, HERC2 (HAIR MORPHOLOGY TRAITS)
ARHGAP1, ACP2, CADM2, DENND1A, ACYP1 (SUFFERING FROM NERVES)
RIC8A, TNRC6B, CDC42, WNT4, BET1L (UTERINE FIBROIDS (MTAG))
FOXN3, FAM13A, AJUBA, ZNF678, VPS13C (INSULAR CORTEX VOLUME)
ARHGAP15, PCSK5, SEZ6L, AGBL3, CFAP58 (VASCULAR BRAIN INJURY)
NEK11, SUDS3, ACBD7, DCUN1D3, SORCS2, KCNMB2, NELL1, KIRREL3 (HIPPOCAMPAL SCLEROSIS)
KCND3, PCDH18, ALPK3, NMB, MYH6, SPON1 (P WAVE TERMINAL FORCE)
F3, ENOX1, ORM1, F13A1, CFHR4, ABO (END-STAGE COAGULATION)
NLRC4, OCLN, DPY30, SLC30A6, SPAST, IL18, BCO2 (INTERLEUKIN-18 LEVELS)
TGFBR3, PBLD, SALL1, CDC7, ATOH7 (OPTIC DISC PARAMETERS)
IGF1R, RAI14, TTN, SPCS3, ARL17A, CD36, CCDC141 (LEFT VENTRICULAR MASS)
GRIA1, ATCAY, COL6A3, GRIN2B, ADGRL4, ST3GAL3, MECOM, SUCLA2 (AGING (TIME TO EVENT))
BMP2, CDKN1A, GSS, HAND1, EDEM2, MYH7B, DKK1 (QRS COMPLEX (CORNELL))
ATP8A2, OPCML, VAC14, SPHKAP, TRPC7, NYAP2, CTNNA3 (DOCETAXEL-INDUCED PERIPHERAL NEUROPATHY IN METASTATIC CASTRATE-RESISTANT PROSTATE CANCER)
CDH26, CDH4, ALDH2, TUSC1, GMDS, ACAD10, IZUMO3 (FISH INTAKE FREQUENCY)
CPEB4, IREB2, TNFSF12, MYO1D, EFNA1, CALN1, GLI3, CHRNB1 (EMOTIONAL RECOGNITION)
WDR70, CTNND2, FADS1, DSPP, DISC1 (SERUM DOCOSAHEXAENOIC FATTY ACID CONCENTRATION IN METABOLIC SYNDROME)
LCP2, KCNIP1, CENPW, KCNMB1, RSPO3, CMC1 (LIVER TRANSPLANT-FREE SURVIVAL IN PRIMARY SCLEROSING CHOLANGITIS (TIME TO EVENT))
CERS4, SYNE2, SGPP1, FADS2, GLTPD2 (SPHINGOMYELIN LEVELS)
UBAC2, TSPAN32, RGS17, SEMA6D, ADAMTS17 (CUNEUS CORTEX VOLUME)
OR8U8, ZKSCAN4, FTO, BDNF, NRG3, MC4R, GOLGA3 (BASAL METABOLIC RATE)
REEP3, F7, PROCR, GCKR, ADH4, MS4A6A (FACTOR VII ACTIVITY OR LEVELS)
TMEM242, DMD, GREM2, CDKN2B, COMMD10, SYBU (ANKLE-BRACHIAL INDEX)
SERPINA1, HHAT, LPIN1, SLCO1A2, MYH3, GPR39, MICOS10, ETV1 (POST BRONCHODILATOR PERCENT PREDICTED FEV1 IN SMOKING)
LIPA, CCNG2, SHBG, AIPL1, PIMREG, CYP19A1, IFIT3, ZKSCAN5 (HORMONE MEASUREMENTS)
KCTD8, DNAJC6, LINGO1, PROCR, PPP2R3A, MYH7B, ELMO1, FRMD6 (ANTICOAGULANT LEVELS)
GPR141, IL17RB, ACSF3, CD83, TOX3 (RESPONSE TO TOFACITINIB TREATMENT (HERPES ZOSTER)(TIME TO EVENT))
FTO, CADPS, NUDT15, MED4, SUCLA2 (THIOPURINE-INDUCED LEUKOPENIA IN INFLAMMATORY BOWEL DISEASE)
CUX1, UST, RGL1, IL11, SLC27A1 (RESPONSE TO ANTIDEPRESSANTS)
SRGAP1, CTNNA2, AMPH, ABCB1, CCND1, APOE (CEREBRAL MICROBLEEDS)
HFE, PCK2, TMPRSS6, NRL, SLC30A10, SLC39A8, PNPLA3, TM6SF2 (LIVER FIBROSIS AND STEATOHEPATITIS SEVERITY (MRI CT1 MEASURE))
SATB2, TMEM182, CEP57, CADM2, PLCL1, MTMR2, FAM76B (SUN-SEEKING BEHAVIOR)
ASTN2, WWOX, ADAMTS16, RUNX2, FGFR4, IRX1 (HIP SHAPE (DXA SCAN))
NID1, NALF1, PDE7B, ARHGAP15, COLQ, LSM10, CALCB, TAB2 (DIVERTICULITIS)
FBXL14, ERC1, TLE1, SMG6, MINPP1, CPVL, GRIK1, SPATA31D4 (FOREHEAD MORPHOLOGY)
CACNB2, ZCCHC14, ATG7, ANKRD50, JPH3, ATP6V1C1, KNG1, FAT4 (SMALL VESSEL STROKE)
NGFR, PCNX2, ASB7, KIAA1671, RBFOX3, PHB1, ACADSB (LOWER BODY STRENGTH)
DCC, MMP26, OLAH, COLEC12, HNF4A, DNM1, BCR, TTC39B (COENZYME Q10 LEVELS)
EDIL3, PUS7, CLNK, TENM2, COX7C, TTLL2, MAT2B, SRPK2 (UTERINE FIBROID SIZE (MAXIMUM DIMENSION))
